Relations of Homo sapiens SPATA17 in curated interaction databases, through Pathway Commons

SPATA17 interacts with CALM1 (IntAct/BioGRID) [PMID 32296183]; CALM2 (IntAct/BioGRID) [PMID 32296183]; CALM3 (IntAct/BioGRID) [PMID 32296183]; CALR (IntAct) [PMID 32814053]; DLST (IntAct) [PMID 32814053]; KDM1B (IntAct/BioGRID) [PMID 26186194, 28514442, 33961781]; NEK7 (IntAct) [PMID 32814053]; TMEM123 (IntAct) [PMID 32814053].